Transcription factor: HOXD1 (homeobox D1)
Species: Homo sapiens
Database: ChEA3 tissue library, circulatory
Content: genes co-expressed with the factor in samples of this tissue

Co-expressed genes (300):
PARP12, NOL4L, TGIF2, LBX2, CLEC1A, TTC21A, MTHFSD, ICA1, STYK1, EGFL7, HOXA3, AGFG2, DUSP7, TXNRD2, ASPHD2, ALX3, SOX7, SCARF1, PIAS4, ASGR1, CNP, SEMA6B, EPHX4, SH2D3C, ZC2HC1C,
CNOT11, DIPK2B, MERTK, LRRC8A, GATAD2A, NRN1, TNFSF15, RRP1B, TBC1D30, IL4I1, ZNF438, PRKD2, GRIK4, HHEX, ZNF764, CDH5, CYP1A1, GOLGA8H, LY75, CPPED1, TUT1, IGF2BP1, RNF19B, IFI27, ZNF341,
IGHMBP2, HTR1D, BCAR1, RP1L1, DNMT3B, EHD4, GIT1, BCAN, TDRD7, PLAAT1, SEC14L1, NOTCH1, N4BP3, EPHA2, GRAP, RASIP1, PLEKHG1, COX10, ZC3H4, ZMYND8, ZCCHC2, PTCHD4, CLDN11, STAP2, PKN1,
ABL2, ROBO4, GTF3C5, ICOSLG, MEX3D, SHISA5, ZNF786, AC015688.3, PDGFB, ZNF317, HSPB1P1, FBXO6, PUS7, OAS1, TMEM163, MYCT1, ZSCAN22, TOP3B, ATP8A2, DEDD, ESAM, NLRP2, CREG2, RIOX1, MFNG,
LYL1, TNFSF18, CTD-2372A4.1, USHBP1, MTA2, RIN2, HOXD8, BEND3, ZNF747, AC255361.1, SIRPB2, ZNF385A, TLNRD1, PARP10, BCL6B, POM121B, ADGRG1, GDF15, ERC2, TAF11, TEX15, PCDH19, RTP1, HMGN1P35, GOLPH3L,
XPOTP1, ACR, ZNRF3, USP18, RNFT1P2, OR7E126P, EXD3, PRTG, DFFB, MAZ, ASB16, NR3C2, SHFL, ARL6IP6, C2CD4B, HNRNPCP1, PPP1R14D, LTB4R, GPR143, RP11-574M7.2, APOBEC3F, HGFAC, RPL7AP64, AKAP8, YY1P1,
GRK4, RSPH14, LRSAM1, RAET1K, TPT1P2, ZC3H11B, GDI2P1, RP11-207F8.1, SIAH3, PPATP1, CHRAC1, PIGFP1, SLC7A10, CTD-2501B8.1, MTND5P21, PYY2, YWHAEP5, RP11-290P14.2, VIM2P, ZNF22, ARSL, MAPKBP1, RP11-64C12.3, RP11-146F11.2, RP11-11M20.2,
CACNA2D4, CHRNG, BCL10, RP11-694O4.1, BLOC1S3, NCOA5, CIAO3, FAM74A4, IRF7, RP11-113C12.2, MARCHF2, FAM43A, GALE, BEND7, HSFY1, FSD1, ISG15, PPT2-EGFL8, ETNK2, RP11-334A14.2, TINCR, RP3-399J4.4, GARIN2, PLXNA2, PEAR1,
FRG2B, OR7E59P, TSPAN14, CTD-2651B20.4, REXO1, SPNS2, HOXB3, RP11-61N20.3, TNFRSF10B, PAX9, ATF4P4, GOLGA6L1, NPM1P26, ANKRD30BP2, CABP4, CTD-2299E8.1, VSIG10, RPL5P6, STX3, TRAM1L1, RND1, TNFRSF10A, ALPP, LRRC47, RP11-777F6.3,
FANCF, IFI6, NPBWR1, HOXB6, OR13I1P, HOXD3, ELF4, PAX1, PMCHL2, SH2B3, DCP1A, PBOV1, USP27X, TMEM140, SALL3, SAMD5, GRIA4, GRAPL, PNPT1, DCHS1, CFP, TNFRSF17, INTS15, TTC38, IL15RA,
CARD10, SLC43A2, BCR, HOMEZ, CTD-2349B8.1, HOXB7, CBX2, SP110, SLC5A4, MYADML, TDRD10, KIF21B, ZDHHC14, RINL, RP11-717K11.2, GABRR2, CALN1, TP53, BAG1, PARVB, ANKRD13B, ICAM2, XTBD1, CPNE2, HOXA5,
EIF2S3B, HELZ2, TRIM5, TAL1, CTNNBIP1, FAM110D, ACTL11P, ZBTB49, FBXO44, HID1, PEDS1, OAS2, STAB1, CASP7, UNC5CL, ZFP92, FERMT3, CCDC120, FAM174B, TIPE1, ETV6, RP3-468K18.6, NAIF1, MCAM, REPIN1
